# LINC00572

Organism: Homo sapiens
Source: Enrichr library lncHUB lncRNA Co-Expression
Set type: genes whose expression correlates most with the named gene across public RNA-seq samples
Resource: https://amp.pharm.mssm.edu/lnchub/

Genes (100):
- GAMT (guanidinoacetate N-methyltransferase)
- ACOX2 (acyl-CoA oxidase 2)
- GCKR (glucokinase regulator)
- LEAP2 (liver enriched antimicrobial peptide 2)
- AKR1C4 (aldo-keto reductase family 1 member C4)
- ASGR1 (asialoglycoprotein receptor 1)
- UPB1 (beta-ureidopropionase 1)
- CFHR2 (complement factor H related 2)
- GOLT1A (golgi transport 1A)
- IL27 (interleukin 27)
- CPB2 (carboxypeptidase B2)
- C17orf100 (chromosome 17 open reading frame 100)
- PLGLB1 (plasminogen like B1)
- SLC22A9 (solute carrier family 22 member 9)
- DDT (D-dopachrome tautomerase)
- ADH1A (alcohol dehydrogenase 1A (class I), alpha polypeptide)
- SMIM2 (small integral membrane protein 2)
- PAQR9 (progestin and adipoQ receptor family member 9)
- KRT12 (keratin 12)
- TFR2 (transferrin receptor 2)
- SMLR1 (small leucine rich protein 1)
- CYP2D6 (cytochrome P450 family 2 subfamily D member 6 (gene/pseudogene))
- MLXIPL (MLX interacting protein like)
- HPX (hemopexin)
- DLEC1 (DLEC1 cilia and flagella associated protein)
- MASP2 (MBL associated serine protease 2)
- C8G (complement C8 gamma chain)
- ASGR2 (asialoglycoprotein receptor 2)
- AFM (afamin)
- ANG (angiogenin)
- RTP3 (receptor transporter protein 3)
- APOC4-APOC2 (APOC4-APOC2 readthrough (NMD candidate))
- CFHR1 (complement factor H related 1)
- TOB1 (transducer of ERBB2, 1)
- PXMP2 (peroxisomal membrane protein 2)
- LECT2 (leukocyte cell derived chemotaxin 2)
- LPA (lipoprotein(a))
- FTCD (formimidoyltransferase cyclodeaminase)
- APOC1 (apolipoprotein C1)
- PROZ (protein Z, vitamin K dependent plasma glycoprotein)
- CCL16 (C-C motif chemokine ligand 16)
- SERPINA11 (serpin family A member 11)
- CA5A (carbonic anhydrase 5A)
- MAT1A (methionine adenosyltransferase 1A)
- APOC4 (apolipoprotein C4)
- F12 (coagulation factor XII)
- SLC22A7 (solute carrier family 22 member 7)
- GLYCTK (glycerate kinase)
- F2 (coagulation factor II, thrombin)
- SERPINA4 (serpin family A member 4)
- TAOK1 (TAO kinase 1)
- SERPIND1 (serpin family D member 1)
- MGMT (O-6-methylguanine-DNA methyltransferase)
- LASP1 (LIM and SH3 protein 1)
- ABCG5 (ATP binding cassette subfamily G member 5)
- APOM (apolipoprotein M)
- NUFIP2 (nuclear FMR1 interacting protein 2)
- C4BPB (complement component 4 binding protein beta)
- DDTL (D-dopachrome tautomerase like)
- ITIH1 (inter-alpha-trypsin inhibitor heavy chain 1)
- UROC1 (urocanate hydratase 1)
- MRPL45 (mitochondrial ribosomal protein L45)
- HCN3 (hyperpolarization activated cyclic nucleotide gated potassium channel 3)
- PROC (protein C, inactivator of coagulation factors Va and VIIIa)
- APOC3 (apolipoprotein C3)
- TCP10L (t-complex 10 like)
- ALB (albumin)
- DCXR (dicarbonyl and L-xylulose reductase)
- APOC2 (apolipoprotein C2)
- AMBP (alpha-1-microglobulin/bikunin precursor)
- SLC27A5 (solute carrier family 27 member 5)
- PIPOX (pipecolic acid and sarcosine oxidase)
- A1BG (alpha-1-B glycoprotein)
- NR1I3 (nuclear receptor subfamily 1 group I member 3)
- CHST13 (carbohydrate sulfotransferase 13)
- AGXT (alanine--glyoxylate aminotransferase)
- SERPINF2 (serpin family F member 2)
- ANGPTL3 (angiopoietin like 3)
- APOA1 (apolipoprotein A1)
- ADH6 (alcohol dehydrogenase 6 (class V))
- TF (transferrin)
- HSPB9 (heat shock protein family B (small) member 9)
- HAO1 (hydroxyacid oxidase 1)
- HPR (haptoglobin-related protein)
- CISD3 (CDGSH iron sulfur domain 3)
- ORM2 (orosomucoid 2)
- SERPINA10 (serpin family A member 10)
- F7 (coagulation factor VII)
- FUOM (fucose mutarotase)
- SARDH (sarcosine dehydrogenase)
- HJV (hemojuvelin BMP co-receptor)
- THPO (thrombopoietin)
- PLA2G12B (phospholipase A2 group XIIB)
- GALT (galactose-1-phosphate uridylyltransferase)
- KLKB1 (kallikrein B1)
- ACOT12 (acyl-CoA thioesterase 12)
- APOA2 (apolipoprotein A2)
- SAA4 (serum amyloid A4, constitutive)
- MST1 (macrophage stimulating 1)
- PLGLB2 (plasminogen like B2)
